microRNA set: AHCTF1
Species: Homo sapiens
Database: miEAA, NPInter mature

microRNAs (60):
hsa-miR-100-3p, hsa-miR-1243, hsa-miR-1246, hsa-miR-1283, hsa-miR-1294, hsa-miR-1304-5p, hsa-miR-1305, hsa-miR-183-3p, hsa-miR-186-3p, hsa-miR-18a-3p, hsa-miR-18b-3p, hsa-miR-196a-3p, hsa-miR-196b-3p, hsa-miR-202-3p, hsa-miR-204-5p, hsa-miR-2054, hsa-miR-211-5p, hsa-miR-223-3p, hsa-miR-3159, hsa-miR-3161, hsa-miR-3163, hsa-miR-323b-3p, hsa-miR-335-3p, hsa-miR-34c-3p, hsa-miR-4276,
hsa-miR-4282, hsa-miR-432-3p, hsa-miR-4458, hsa-miR-4500, hsa-miR-489-3p, hsa-miR-490-3p, hsa-miR-513b-5p, hsa-miR-520d-3p, hsa-miR-520g-3p, hsa-miR-520h, hsa-miR-524-3p, hsa-miR-545-3p, hsa-miR-548a-5p, hsa-miR-548b-3p, hsa-miR-548c-3p, hsa-miR-548d-3p, hsa-miR-548h-5p, hsa-miR-548i, hsa-miR-548j-5p, hsa-miR-548k, hsa-miR-548l, hsa-miR-548n, hsa-miR-548t-5p, hsa-miR-548w, hsa-miR-551b-3p,
hsa-miR-559, hsa-miR-573, hsa-miR-579-3p, hsa-miR-619-3p, hsa-miR-664a-3p, hsa-miR-758-3p, hsa-miR-873-5p, hsa-miR-885-3p, hsa-miR-890, hsa-miR-98-5p
